Organism: Homo sapiens
Source: GenCC gene-disease validity submissions

Genes (1):
- NEK8 (NIMA related kinase 8): strong (autosomal recessive, Ambry Genetics); definitive (autosomal recessive, ClinGen) PMID:12421721 PMID:18199800; strong (autosomal recessive, G2P) PMID:23418306; strong (autosomal dominant, PanelApp Australia) PMID:23274954 PMID:23418306; 1 more

Disease: renal-hepatic-pancreatic dysplasia 2
Identifier: MONDO:0014174
